mdamb453
Homo sapiens, Harmonizome dataset GeneRIF Biological Term Annotations

Set type: biological term
Association: gene-biological term associations from literature-supported statements describing functions of genes
Measurement: association by literature curation

Genes (8):
- AR (androgen receptor)
- EGF (epidermal growth factor)
- ERBB2 (erb-b2 receptor tyrosine kinase 2)
- HIF1A (hypoxia inducible factor 1 subunit alpha)
- MAPK1 (mitogen-activated protein kinase 1)
- MAPK3 (mitogen-activated protein kinase 3)
- S1PR4 (sphingosine-1-phosphate receptor 4)
- SPHK2 (sphingosine kinase 2)
